Organism: Mus musculus
Source: miEAA, miRWalk GO mature

microRNAs (6):
mmu-miR-9-5p mmu-miR-15a-5p mmu-miR-219a-5p mmu-miR-32-5p mmu-miR-34b-5p mmu-miR-144-3p

microRNA set: GO0019695 choline metabolic process
